# PIP4K2A

Organism: Homo sapiens
Source: miEAA, miRTarBase mature

microRNAs (40):
hsa-miR-6515-5p, hsa-miR-4270, hsa-miR-101-3p, hsa-miR-548al, hsa-miR-219a-1-3p, hsa-miR-30b-5p, hsa-miR-1267, hsa-miR-4441, hsa-miR-766-5p, hsa-miR-5701, hsa-miR-6754-5p, hsa-miR-93-5p, hsa-miR-4801, hsa-miR-548c-3p, hsa-miR-5687, hsa-miR-4731-3p, hsa-miR-4443, hsa-miR-501-5p, hsa-miR-765, hsa-miR-193b-3p, hsa-miR-106b-5p, hsa-miR-218-5p, hsa-miR-4683, hsa-miR-17-5p, hsa-miR-4445-3p,
hsa-miR-4684-3p, hsa-miR-7154-3p, hsa-miR-6760-5p, hsa-miR-425-5p, hsa-miR-6894-5p, hsa-miR-367-5p, hsa-miR-519d-3p, hsa-miR-4668-3p, hsa-miR-500a-5p, hsa-miR-4763-3p, hsa-miR-571, hsa-miR-20b-5p, hsa-miR-1207-5p, hsa-miR-20a-5p, hsa-miR-122-5p
